# negative regulation of Rho protein signal transduction

Organism: Aspergillus nidulans FGSC A4
Source: Gene Ontology annotations
Aspect: biological process
Evidence codes: IBA biological aspect of ancestor

Any process that stops, prevents, or reduces the frequency, rate or extent of Rho protein signal transduction.

Genes annotated directly (1):
- ANIA_07650 (putative Rho GTPase activator (Sac7)): involved in, IBA

Identifier: GO:0035024
Synonyms: down regulation of Rho protein signal transduction; down-regulation of Rho protein signal transduction; downregulation of Rho protein signal transduction
Parent terms: is a regulation of Rho protein signal transduction; is a negative regulation of small GTPase mediated signal transduction
Regulates: negatively regulates Rho protein signal transduction
